Relations of Homo sapiens LALBA in MSigDB transcription factor motif sets, through Pathway Commons

LALBA has its expression controlled by ETV4; FOXO4; LEF1; MAF; SRY; STAT6.